# decreased bone mineralization

Organism: Mus musculus
Source: Mouse Genome Informatics, Mammalian Phenotype annotations of single-gene genotypes

decrease in the rate at which minerals are deposited into bone

Genes whose perturbation gives this phenotype (50):
- Acp2 (acid phosphatase 2, lysosomal): Acp2<tm1Psa>/Acp2<tm1Psa> PMID:9228031
- Alpl (alkaline phosphatase, liver/bone/kidney): Alpl<tm1Jlm>/Alpl<tm1Jlm> PMID:9056646; Alpl<tm1Jlm>/Alpl<tm1Jlm> PMID:22991301; Alpl<tm2.1Jlm>/Alpl<+> PMID:25716980
- Ano6 (anoctamin 6): Ano6<Gt(RRF355)Byg>/Ano6<Gt(RRF355)Byg> PMID:22936354
- Atp6v1h (ATPase, H+ transporting, lysosomal V1 subunit H): Atp6v1h<em1Xhd>/Atp6v1h<+> PMID:27924156
- Ccp110 (centriolar coiled coil protein 110): Ccp110<tm1.2Asw>/Ccp110<tm1.2Asw> PMID:26965371
- Cdk10 (cyclin dependent kinase 10): Cdk10<tm1.2Kald>/Cdk10<tm1.2Kald> PMID:28886341
- Cebpb (CCAAT/enhancer binding protein beta): Cebpb<tm1Pfj>/Cebpb<tm1Pfj> PMID:19440205
- Chuk (conserved helix-loop-helix ubiquitous kinase): Chuk<tm1Mka>/Chuk<tm1Mka> PMID:10195896
- Cilk1 (ciliogenesis associated kinase 1): Cilk1<tm1.1Zfu>/Cilk1<tm1.1Zfu> PMID:29098359
- Clec11a (C-type lectin domain family 11, member a): Clec11a<em1Sjm>/Clec11a<em1Sjm> PMID:27976999
- Col11a1 (collagen, type XI, alpha 1): Col11a1<cho>/Col11a1<cho> PMID:4100752
- Col12a1 (collagen, type XII, alpha 1): Col12a1<tm1Debi>/Col12a1<tm1Debi> PMID:21670218
- Col1a1 (collagen, type I, alpha 1): Col1a1<tm1.1Jcm>/Col1a1<+> PMID:10608859
- Creb3l1 (cAMP responsive element binding protein 3-like 1): Creb3l1<tm1Kaim>/Creb3l1<tm1Kaim> PMID:19767743
- Csf1 (colony stimulating factor 1 (macrophage)): Csf1<tm1.2Sabw>/Csf1<tm1.2Sabw> PMID:21958845
- Csf1r (colony stimulating factor 1 receptor): Csf1r<tm1Ers>/Csf1r<tm1Ers> PMID:15312244
- Cyp27b1 (cytochrome P450, family 27, subfamily b, polypeptide 1): Cyp27b1<tm1Dgo>/Cyp27b1<tm1Dgo> PMID:11416220; Cyp27b1<tm1Star>/Cyp27b1<tm1Star> PMID:11416036; Cyp27b1<tm1.1Star>/Cyp27b1<tm1.1Star> PMID:12520522
- Dlx5 (distal-less homeobox 5): Dlx5<tm1Jlr>/Dlx5<tm1Jlr> PMID:10433912
- Dmp1 (dentin matrix protein 1): Dmp1<tm1Mis>/Dmp1<tm1Mis> PMID:18573980
- Drg2 (developmentally regulated GTP binding protein 2): Drg2<tm1Jgwp>/Drg2<tm1Jgwp> PMID:31861806
- Dyrk2 (dual-specificity tyrosine phosphorylation regulated kinase 2): Dyrk2<tm1.1Kyos>/Dyrk2<tm1.1Kyos> PMID:32758357
- Ebf1 (early B cell factor 1): Ebf1<tm1Rug>/Ebf1<tm1Rug> PMID:19130908
- Eif2ak3 (eukaryotic translation initiation factor 2 alpha kinase 3): Eif2ak3<tm1Drc>/Eif2ak3<tm1Drc> PMID:11997520
- Esr1 (estrogen receptor 1 (alpha)): Esr1<tm1Ksk>/Esr1<tm1Ksk> PMID:15283680
- Flnb (filamin, beta): Flnb<tm1Vshn>/Flnb<tm1Vshn> PMID:17510210
- Fzd9 (frizzled class receptor 9): Fzd9<tm1Uta>/Fzd9<tm1Uta> PMID:21402791
- Hspg2 (perlecan (heparan sulfate proteoglycan 2)): Hspg2<tm1Ref>/Hspg2<tm1Ref> PMID:10579729
- Id4 (inhibitor of DNA binding 4): Id4<tm1Fsky>/Id4<tm1Fsky> PMID:20628571
- Ifitm5 (interferon induced transmembrane protein 5): Ifitm5<em1Pmof>/Ifitm5<+> PMID:29174564
- Ifngr1 (interferon gamma receptor 1): Ifngr1<tm1Agt>/Ifngr1<tm1Agt> PMID:21308779
- Isg15 (ISG15 ubiquitin-like modifier): Isg15<tm1Kpk>/Isg15<tm1Kpk> PMID:21402791
- Itgb2 (integrin beta 2): Itgb2<tm2Bay>/Itgb2<tm2Bay> PMID:16172402
- Kdm6b (KDM1 lysine (K)-specific demethylase 6B): Kdm6b<tm1.1Cdcn>/Kdm6b<tm1.1Cdcn> PMID:25587042
- Lmna (lamin A): Lmna<tm1Lgf>/Lmna<tm1Lgf> PMID:16862216; Lmna<Dhe>/Lmna<Dhe> PMID:20376364
- Lrp5 (low density lipoprotein receptor-related protein 5): Lrp5<tm1Grw>/Lrp5<tm1Grw> PMID:16293698
- Mbtps2 (membrane-bound transcription factor peptidase, site 2): Mbtps2<em1Sapo>/Mbtps2<+> PMID:37797712
- Mir140 (microRNA 140): Mir140<em1Tkob>/Mir140<em1Tkob> PMID:30804514
- Naca (nascent polypeptide-associated complex alpha polypeptide): Naca<tm1.1Star>/Naca<+> PMID:19884350
- Pax8 (paired box 8): Pax8<tm1Pgr>/Pax8<tm1Pgr> PMID:17932107
- Pex2 (peroxisomal biogenesis factor 2): Pex2<tm1Plf>/Pex2<tm1Plf> PMID:9382874
- Pex7 (peroxisomal biogenesis factor 7): Pex7<tm1Rjaw>/Pex7<tm1Rjaw> PMID:12915479
- Pgap4 (post-GPI attachment to proteins GalNAc transferase 4): Pgap4<em1Osbir>/Pgap4<em1Osbir> PMID:35151686
- Phex (phosphate regulating endopeptidase homolog, X-linked): Phex<Hyp>/Y PMID:11159866
- Plekhm1 (pleckstrin homology and RUN domain containing M1): Plekhm1<tm1.2Hzhao>/Plekhm1<tm1.2Hzhao> PMID:27777970
- Ppib (peptidylprolyl isomerase B): Ppib<Gt(RST139)Byg>/Ppib<Gt(RST139)Byg> PMID:24968150
- Prtg (protogenin): Prtg<tm1.1Mjfn>/Prtg<tm1.1Mjfn> PMID:23744351
- Slc13a4 (solute carrier family 13 (sodium/sulfate symporters), member 4): Slc13a4<tm1a(EUCOMM)Wtsi>/Slc13a4<+> PMID:26292834
- Slc7a7 (solute carrier family 7 (cationic amino acid transporter, y+ system), member 7): Slc7a7<em1Lbu>/Slc7a7<em1Lbu> PMID:32504080
- Tnni2 (troponin I, skeletal, fast 2): Tnni2<tm1Sgao>/Tnni2<tm1Sgao> PMID:25340332; Tnni2<tm1Sgao>/Tnni2<+> PMID:25340332
- Wdr11 (WD repeat domain 11): Wdr11<Gt(Ayu21-KBW205)Imeg>/Wdr11<Gt(Ayu21-KBW205)Imeg> PMID:29263200

Identifier: MP:0020137
Parent terms: is a abnormal bone mineralization
